# autophagosome membrane

Organism: Gallus gallus
Source: Gene Ontology annotations
Aspect: cellular component
Evidence codes: IBA biological aspect of ancestor; IEA electronic annotation; ISS sequence or structural similarity

The lipid bilayer surrounding an autophagosome, a double-membrane-bounded vesicle in which endogenous cellular material is sequestered.

Genes annotated directly (4):
- ATG4B (autophagy related 4B cysteine peptidase): is active in, IEA
- GABARAPL2 (GABA type A receptor associated protein like 2): is active in, IBA
- TECPR1 (tectonin beta-propeller repeat containing 1): is active in, IBA | located in, IEA; ISS
- YKT6 (YKT6 v-SNARE homolog (S. cerevisiae)): is active in, IBA

Genes annotated directly: located in, IEA (25):
ATG9A, ATP13A2, ATP6AP2, CALCOCO2, CHMP1B, CHMP2A, CHMP2B, CHMP3, CHMP4C, CHMP5, CHMP7, ENTPD4, JMY, LAMP1, MAP1LC3A, PRKD1, RAB24, RAB30, RB1CC1, SNAP29, TMEM173, ULK1, UVRAG, WDFY3, WDR81

Genes annotated directly: is active in, IBA | located in, IEA (5):
LAMP2, MAP1LC3B, RUBCNL, STX17, TEX264

Identifier: GO:0000421
Synonyms: autophagic vacuole membrane
Parent terms: is a vacuolar membrane; part of autophagosome
Child terms with annotated genes: amphisome membrane (7)
